Organism: Homo sapiens
Source: GTRD 20.06 (part 2 of 4)
Method: at least one ChIP-seq meta-cluster of the factor in the promoter, -1000 to +100 bp from the transcription start site

Bound genes, continued:
ENSG00000183308, ENSG00000183514, ENSG00000183586, ENSG00000183674, ENSG00000185168, ENSG00000186369, ENSG00000186493, ENSG00000186854, ENSG00000196295, ENSG00000197099, ENSG00000197536, ENSG00000197912, ENSG00000197943, ENSG00000198106, ENSG00000202360, ENSG00000203321, ENSG00000203363, ENSG00000203497, ENSG00000203709, ENSG00000203761, ENSG00000203804, ENSG00000204060, ENSG00000204860, ENSG00000205361, ENSG00000205622,
ENSG00000205625, ENSG00000205822, ENSG00000206120, ENSG00000206144, ENSG00000206145, ENSG00000206417, ENSG00000211808, ENSG00000213025, ENSG00000213160, ENSG00000213204, ENSG00000213205, ENSG00000213228, ENSG00000213310, ENSG00000213526, ENSG00000213644, ENSG00000213783, ENSG00000213786, ENSG00000213888, ENSG00000213904, ENSG00000213997, ENSG00000214106, ENSG00000214111, ENSG00000214222, ENSG00000214369, ENSG00000214546,
ENSG00000214900, ENSG00000215158, ENSG00000215177, ENSG00000215296, ENSG00000215440, ENSG00000215838, ENSG00000215878, ENSG00000216378, ENSG00000216519, ENSG00000216523, ENSG00000216621, ENSG00000217041, ENSG00000217094, ENSG00000217372, ENSG00000217801, ENSG00000218180, ENSG00000219491, ENSG00000219993, ENSG00000220347, ENSG00000220378, ENSG00000220412, ENSG00000221514, ENSG00000223349, ENSG00000223398, ENSG00000223419,
ENSG00000223458, ENSG00000223479, ENSG00000223485, ENSG00000223503, ENSG00000223546, ENSG00000223650, ENSG00000223653, ENSG00000223721, ENSG00000223725, ENSG00000223734, ENSG00000223745, ENSG00000223768, ENSG00000224032, ENSG00000224063, ENSG00000224086, ENSG00000224110, ENSG00000224321, ENSG00000224361, ENSG00000224366, ENSG00000224418, ENSG00000224436, ENSG00000224465, ENSG00000224505, ENSG00000224579, ENSG00000224616,
ENSG00000224689, ENSG00000224786, ENSG00000224886, ENSG00000225039, ENSG00000225046, ENSG00000225138, ENSG00000225173, ENSG00000225176, ENSG00000225185, ENSG00000225336, ENSG00000225446, ENSG00000225506, ENSG00000225510, ENSG00000225511, ENSG00000225639, ENSG00000225672, ENSG00000225746, ENSG00000225760, ENSG00000225813, ENSG00000225850, ENSG00000225914, ENSG00000225935, ENSG00000225938, ENSG00000225969, ENSG00000225979,
ENSG00000225981, ENSG00000226048, ENSG00000226133, ENSG00000226200, ENSG00000226212, ENSG00000226239, ENSG00000226419, ENSG00000226435, ENSG00000226445, ENSG00000226659, ENSG00000226747, ENSG00000226803, ENSG00000226804, ENSG00000226822, ENSG00000226840, ENSG00000226881, ENSG00000226886, ENSG00000226912, ENSG00000226945, ENSG00000226954, ENSG00000226962, ENSG00000226965, ENSG00000226968, ENSG00000227008, ENSG00000227036,
ENSG00000227110, ENSG00000227245, ENSG00000227398, ENSG00000227487, ENSG00000227589, ENSG00000227634, ENSG00000227702, ENSG00000227773, ENSG00000227790, ENSG00000227803, ENSG00000227838, ENSG00000227907, ENSG00000227919, ENSG00000227959, ENSG00000228043, ENSG00000228044, ENSG00000228056, ENSG00000228236, ENSG00000228242, ENSG00000228274, ENSG00000228288, ENSG00000228327, ENSG00000228328, ENSG00000228340, ENSG00000228350,
ENSG00000228393, ENSG00000228432, ENSG00000228485, ENSG00000228512, ENSG00000228616, ENSG00000228624, ENSG00000228703, ENSG00000228709, ENSG00000228721, ENSG00000228757, ENSG00000228791, ENSG00000228801, ENSG00000228839, ENSG00000228917, ENSG00000228933, ENSG00000228953, ENSG00000228956, ENSG00000229036, ENSG00000229204, ENSG00000229276, ENSG00000229291, ENSG00000229331, ENSG00000229388, ENSG00000229421, ENSG00000229473,
ENSG00000229486, ENSG00000229498, ENSG00000229519, ENSG00000229559, ENSG00000229647, ENSG00000229666, ENSG00000229694, ENSG00000229922, ENSG00000229931, ENSG00000229989, ENSG00000230021, ENSG00000230051, ENSG00000230084, ENSG00000230101, ENSG00000230104, ENSG00000230157, ENSG00000230185, ENSG00000230201, ENSG00000230258, ENSG00000230400, ENSG00000230438, ENSG00000230501, ENSG00000230515, ENSG00000230530, ENSG00000230555,
ENSG00000230641, ENSG00000230710, ENSG00000230731, ENSG00000230832, ENSG00000230866, ENSG00000230882, ENSG00000230918, ENSG00000230955, ENSG00000231150, ENSG00000231170, ENSG00000231187, ENSG00000231207, ENSG00000231231, ENSG00000231369, ENSG00000231547, ENSG00000231566, ENSG00000231625, ENSG00000231920, ENSG00000231933, ENSG00000231991, ENSG00000232022, ENSG00000232065, ENSG00000232118, ENSG00000232142, ENSG00000232202,
ENSG00000232212, ENSG00000232298, ENSG00000232352, ENSG00000232503, ENSG00000232504, ENSG00000232696, ENSG00000232788, ENSG00000232879, ENSG00000232909, ENSG00000232983, ENSG00000233008, ENSG00000233081, ENSG00000233108, ENSG00000233117, ENSG00000233246, ENSG00000233352, ENSG00000233359, ENSG00000233487, ENSG00000233492, ENSG00000233547, ENSG00000233565, ENSG00000233664, ENSG00000233720, ENSG00000233806, ENSG00000233825,
ENSG00000233860, ENSG00000233975, ENSG00000234008, ENSG00000234076, ENSG00000234233, ENSG00000234279, ENSG00000234350, ENSG00000234383, ENSG00000234494, ENSG00000234535, ENSG00000234556, ENSG00000234571, ENSG00000234678, ENSG00000234775, ENSG00000234784, ENSG00000234811, ENSG00000234928, ENSG00000235021, ENSG00000235035, ENSG00000235044, ENSG00000235045, ENSG00000235083, ENSG00000235237, ENSG00000235371, ENSG00000235549,
ENSG00000235910, ENSG00000235944, ENSG00000235945, ENSG00000236021, ENSG00000236054, ENSG00000236153, ENSG00000236248, ENSG00000236255, ENSG00000236258, ENSG00000236307, ENSG00000236318, ENSG00000236352, ENSG00000236405, ENSG00000236504, ENSG00000236527, ENSG00000236569, ENSG00000236677, ENSG00000236711, ENSG00000236751, ENSG00000236993, ENSG00000237073, ENSG00000237092, ENSG00000237126, ENSG00000237158, ENSG00000237166,
ENSG00000237193, ENSG00000237265, ENSG00000237274, ENSG00000237298, ENSG00000237352, ENSG00000237438, ENSG00000237453, ENSG00000237517, ENSG00000237557, ENSG00000237753, ENSG00000237864, ENSG00000237879, ENSG00000237892, ENSG00000237945, ENSG00000237980, ENSG00000238045, ENSG00000238066, ENSG00000238132, ENSG00000238164, ENSG00000238166, ENSG00000238221, ENSG00000238266, ENSG00000238268, ENSG00000238279, ENSG00000238344,
ENSG00000239332, ENSG00000239445, ENSG00000239500, ENSG00000239517, ENSG00000239523, ENSG00000239552, ENSG00000239569, ENSG00000239828, ENSG00000239899, ENSG00000239944, ENSG00000239969, ENSG00000240006, ENSG00000240328, ENSG00000240429, ENSG00000240524, ENSG00000240875, ENSG00000241146, ENSG00000241456, ENSG00000241690, ENSG00000242147, ENSG00000242162, ENSG00000242242, ENSG00000242262, ENSG00000242507, ENSG00000242770,
ENSG00000243022, ENSG00000243024, ENSG00000243193, ENSG00000243300, ENSG00000243491, ENSG00000244036, ENSG00000244167, ENSG00000244283, ENSG00000244300, ENSG00000244301, ENSG00000244310, ENSG00000244422, ENSG00000244513, ENSG00000244573, ENSG00000244619, ENSG00000244668, ENSG00000244879, ENSG00000245281, ENSG00000245322, ENSG00000245330, ENSG00000245468, ENSG00000245526, ENSG00000245552, ENSG00000245694, ENSG00000245750,
ENSG00000245904, ENSG00000245958, ENSG00000246982, ENSG00000247570, ENSG00000247699, ENSG00000247735, ENSG00000248161, ENSG00000248227, ENSG00000248231, ENSG00000248235, ENSG00000248503, ENSG00000248578, ENSG00000248587, ENSG00000248626, ENSG00000248652, ENSG00000248821, ENSG00000248846, ENSG00000248861, ENSG00000248884, ENSG00000248909, ENSG00000248925, ENSG00000248926, ENSG00000248949, ENSG00000248958, ENSG00000248993,
ENSG00000248996, ENSG00000249069, ENSG00000249085, ENSG00000249216, ENSG00000249226, ENSG00000249240, ENSG00000249494, ENSG00000249540, ENSG00000249599, ENSG00000249679, ENSG00000249738, ENSG00000249740, ENSG00000249745, ENSG00000249755, ENSG00000249776, ENSG00000249829, ENSG00000249834, ENSG00000250027, ENSG00000250099, ENSG00000250115, ENSG00000250195, ENSG00000250222, ENSG00000250264, ENSG00000250299, ENSG00000250343,
ENSG00000250349, ENSG00000250508, ENSG00000250519, ENSG00000250564, ENSG00000250602, ENSG00000250622, ENSG00000250629, ENSG00000250634, ENSG00000250705, ENSG00000250762, ENSG00000250770, ENSG00000250910, ENSG00000250914, ENSG00000251003, ENSG00000251079, ENSG00000251118, ENSG00000251151, ENSG00000251161, ENSG00000251215, ENSG00000251357, ENSG00000251396, ENSG00000251516, ENSG00000251537, ENSG00000251550, ENSG00000251604,
ENSG00000251680, ENSG00000251844, ENSG00000252296, ENSG00000252409, ENSG00000253125, ENSG00000253172, ENSG00000253234, ENSG00000253242, ENSG00000253266, ENSG00000253290, ENSG00000253320, ENSG00000253330, ENSG00000253395, ENSG00000253445, ENSG00000253455, ENSG00000253535, ENSG00000253549, ENSG00000253552, ENSG00000253553, ENSG00000253605, ENSG00000253633, ENSG00000253669, ENSG00000253677, ENSG00000253698, ENSG00000253702,
ENSG00000253720, ENSG00000253771, ENSG00000253819, ENSG00000253865, ENSG00000253882, ENSG00000253894, ENSG00000253966, ENSG00000253981, ENSG00000254010, ENSG00000254027, ENSG00000254042, ENSG00000254054, ENSG00000254275, ENSG00000254279, ENSG00000254333, ENSG00000254363, ENSG00000254456, ENSG00000254483, ENSG00000254601, ENSG00000254610, ENSG00000254678, ENSG00000254692, ENSG00000254699, ENSG00000254708, ENSG00000254732,
ENSG00000254791, ENSG00000254854, ENSG00000254860, ENSG00000254892, ENSG00000254893, ENSG00000254906, ENSG00000254973, ENSG00000255007, ENSG00000255045, ENSG00000255054, ENSG00000255073, ENSG00000255093, ENSG00000255104, ENSG00000255136, ENSG00000255145, ENSG00000255146, ENSG00000255159, ENSG00000255254, ENSG00000255267, ENSG00000255292, ENSG00000255400, ENSG00000255401, ENSG00000255502, ENSG00000255507, ENSG00000255508,
ENSG00000255533, ENSG00000255568, ENSG00000255641, ENSG00000255672, ENSG00000255790, ENSG00000255819, ENSG00000255872, ENSG00000255900, ENSG00000255966, ENSG00000256004, ENSG00000256007, ENSG00000256035, ENSG00000256083, ENSG00000256155, ENSG00000256164, ENSG00000256196, ENSG00000256206, ENSG00000256514, ENSG00000256594, ENSG00000256632, ENSG00000256826, ENSG00000256861, ENSG00000256913, ENSG00000256950, ENSG00000256982,
ENSG00000257252, ENSG00000257254, ENSG00000257303, ENSG00000257327, ENSG00000257379, ENSG00000257488, ENSG00000257531, ENSG00000257545, ENSG00000257569, ENSG00000257718, ENSG00000257767, ENSG00000257808, ENSG00000257820, ENSG00000257830, ENSG00000257921, ENSG00000258017, ENSG00000258048, ENSG00000258101, ENSG00000258179, ENSG00000258230, ENSG00000258253, ENSG00000258325, ENSG00000258404, ENSG00000258446, ENSG00000258465,
ENSG00000258469, ENSG00000258503, ENSG00000258539, ENSG00000258569, ENSG00000258591, ENSG00000258595, ENSG00000258623, ENSG00000258653, ENSG00000258658, ENSG00000258665, ENSG00000258668, ENSG00000258689, ENSG00000258691, ENSG00000258829, ENSG00000258881, ENSG00000258915, ENSG00000258924, ENSG00000258941, ENSG00000258999, ENSG00000259053, ENSG00000259054, ENSG00000259059, ENSG00000259068, ENSG00000259115, ENSG00000259130,
ENSG00000259235, ENSG00000259251, ENSG00000259265, ENSG00000259279, ENSG00000259288, ENSG00000259319, ENSG00000259337, ENSG00000259347, ENSG00000259348, ENSG00000259354, ENSG00000259372, ENSG00000259424, ENSG00000259466, ENSG00000259467, ENSG00000259474, ENSG00000259475, ENSG00000259498, ENSG00000259564, ENSG00000259580, ENSG00000259595, ENSG00000259630, ENSG00000259641, ENSG00000259669, ENSG00000259717, ENSG00000259753,
ENSG00000259943, ENSG00000260000, ENSG00000260057, ENSG00000260148, ENSG00000260173, ENSG00000260209, ENSG00000260213, ENSG00000260233, ENSG00000260249, ENSG00000260274, ENSG00000260281, ENSG00000260338, ENSG00000260342, ENSG00000260352, ENSG00000260411, ENSG00000260420, ENSG00000260430, ENSG00000260440, ENSG00000260493, ENSG00000260498, ENSG00000260572, ENSG00000260608, ENSG00000260624, ENSG00000260650, ENSG00000260669,
ENSG00000260742, ENSG00000260774, ENSG00000260778, ENSG00000260910, ENSG00000260923, ENSG00000260927, ENSG00000260944, ENSG00000260992, ENSG00000261047, ENSG00000261067, ENSG00000261071, ENSG00000261265, ENSG00000261423, ENSG00000261427, ENSG00000261431, ENSG00000261459, ENSG00000261485, ENSG00000261522, ENSG00000261553, ENSG00000261575, ENSG00000261717, ENSG00000261832, ENSG00000261886, ENSG00000262000, ENSG00000262001,
ENSG00000262099, ENSG00000262235, ENSG00000262633, ENSG00000262681, ENSG00000262691, ENSG00000262879, ENSG00000263017, ENSG00000263125, ENSG00000263212, ENSG00000263237, ENSG00000263293, ENSG00000263370, ENSG00000263482, ENSG00000263627, ENSG00000263809, ENSG00000263873, ENSG00000263934, ENSG00000263963, ENSG00000264057, ENSG00000264058, ENSG00000264070, ENSG00000264093, ENSG00000264138, ENSG00000264289, ENSG00000264300,
ENSG00000264431, ENSG00000264488, ENSG00000264845, ENSG00000264970, ENSG00000265028, ENSG00000265342, ENSG00000265907, ENSG00000266036, ENSG00000266149, ENSG00000266202, ENSG00000266302, ENSG00000266304, ENSG00000266441, ENSG00000266575, ENSG00000266904, ENSG00000266955, ENSG00000267001, ENSG00000267002, ENSG00000267059, ENSG00000267110, ENSG00000267140, ENSG00000267174, ENSG00000267179, ENSG00000267239, ENSG00000267264,
ENSG00000267278, ENSG00000267280, ENSG00000267299, ENSG00000267322, ENSG00000267325, ENSG00000267395, ENSG00000267396, ENSG00000267446, ENSG00000267471, ENSG00000267519, ENSG00000267530, ENSG00000267533, ENSG00000267552, ENSG00000267582, ENSG00000267595, ENSG00000267597, ENSG00000267598, ENSG00000267737, ENSG00000267751, ENSG00000267760, ENSG00000267764, ENSG00000267905, ENSG00000267980, ENSG00000267986, ENSG00000268061,
ENSG00000268133, ENSG00000268173, ENSG00000268186, ENSG00000268279, ENSG00000268643, ENSG00000268750, ENSG00000268784, ENSG00000268858, ENSG00000268870, ENSG00000268889, ENSG00000269019, ENSG00000269118, ENSG00000269139, ENSG00000269145, ENSG00000269303, ENSG00000269476, ENSG00000269514, ENSG00000269533, ENSG00000269859, ENSG00000269954, ENSG00000269961, ENSG00000270069, ENSG00000270084, ENSG00000270177, ENSG00000270228,
ENSG00000270255, ENSG00000270330, ENSG00000270332, ENSG00000270344, ENSG00000270435, ENSG00000270504, ENSG00000270549, ENSG00000270685, ENSG00000270761, ENSG00000270876, ENSG00000270982, ENSG00000271040, ENSG00000271119, ENSG00000271190, ENSG00000271192, ENSG00000271216, ENSG00000271253, ENSG00000271298, ENSG00000271423, ENSG00000271443, ENSG00000271495, ENSG00000271500, ENSG00000271526, ENSG00000271538, ENSG00000271576,
ENSG00000271680, ENSG00000271741, ENSG00000271849, ENSG00000271855, ENSG00000271857, ENSG00000271888, ENSG00000271949, ENSG00000272057, ENSG00000272081, ENSG00000272086, ENSG00000272192, ENSG00000272195, ENSG00000272205, ENSG00000272259, ENSG00000272273, ENSG00000272277, ENSG00000272282, ENSG00000272438, ENSG00000272523, ENSG00000272562, ENSG00000272645, ENSG00000272647, ENSG00000272657, ENSG00000272662, ENSG00000272677,
ENSG00000272692, ENSG00000272710, ENSG00000272721, ENSG00000272734, ENSG00000272752, ENSG00000272762, ENSG00000272772, ENSG00000272888, ENSG00000272894, ENSG00000272916, ENSG00000272921, ENSG00000272931, ENSG00000272933, ENSG00000273004, ENSG00000273046, ENSG00000273049, ENSG00000273129, ENSG00000273137, ENSG00000273179, ENSG00000273184, ENSG00000273189, ENSG00000273249, ENSG00000273269, ENSG00000273272, ENSG00000273297,
ENSG00000273432, ENSG00000273472, ENSG00000273537, ENSG00000273571, ENSG00000273596, ENSG00000273674, ENSG00000274173, ENSG00000274269, ENSG00000274322, ENSG00000274381, ENSG00000274430, ENSG00000274500, ENSG00000274562, ENSG00000274579, ENSG00000274798, ENSG00000274823, ENSG00000274835, ENSG00000275157, ENSG00000275294, ENSG00000275372, ENSG00000275386, ENSG00000275406, ENSG00000275646, ENSG00000275944, ENSG00000276206,
ENSG00000276528, ENSG00000276678, ENSG00000276685, ENSG00000276718, ENSG00000276771, ENSG00000276784, ENSG00000276892, ENSG00000277040, ENSG00000277108, ENSG00000277324, ENSG00000277427, ENSG00000277444, ENSG00000277466, ENSG00000277509, ENSG00000277653, ENSG00000277737, ENSG00000277922, ENSG00000278013, ENSG00000278039, ENSG00000278077, ENSG00000278324, ENSG00000278333, ENSG00000278388, ENSG00000278400, ENSG00000278593,
ENSG00000278791, ENSG00000278863, ENSG00000278893, ENSG00000278901, ENSG00000278915, ENSG00000278928, ENSG00000278952, ENSG00000278966, ENSG00000278986, ENSG00000278999, ENSG00000279029, ENSG00000279036, ENSG00000279040, ENSG00000279048, ENSG00000279063, ENSG00000279066, ENSG00000279068, ENSG00000279086, ENSG00000279122, ENSG00000279135, ENSG00000279173, ENSG00000279174, ENSG00000279253, ENSG00000279271, ENSG00000279300,
ENSG00000279320, ENSG00000279322, ENSG00000279362, ENSG00000279368, ENSG00000279369, ENSG00000279407, ENSG00000279410, ENSG00000279422, ENSG00000279450, ENSG00000279476, ENSG00000279491, ENSG00000279498, ENSG00000279581, ENSG00000279686, ENSG00000279692, ENSG00000279698, ENSG00000279708, ENSG00000279711, ENSG00000279742, ENSG00000279753, ENSG00000279799, ENSG00000279840, ENSG00000279877, ENSG00000279879, ENSG00000279881,
ENSG00000279884, ENSG00000279886, ENSG00000279930, ENSG00000279962, ENSG00000279977, ENSG00000279983, ENSG00000280022, ENSG00000280032, ENSG00000280046, ENSG00000280068, ENSG00000280132, ENSG00000280177, ENSG00000280217, ENSG00000280233, ENSG00000280303, ENSG00000280309, ENSG00000280320, ENSG00000280331, ENSG00000280359, ENSG00000280379, ENSG00000280400, ENSG00000280417, ENSG00000280440, ENSG00000280453, ENSG00000280530,
ENSG00000280537, ENSG00000280560, ENSG00000280607, ENSG00000280890, ENSG00000280916, ENSG00000280987, ENSG00000281126, ENSG00000281311, ENSG00000281348, ENSG00000281656, ENSG00000281937, ENSG00000282199, ENSG00000282501, ENSG00000282827, ENSG00000282840, ENSG00000282996, ENSG00000283142, ENSG00000283143, ENSG00000283156, ENSG00000283162, ENSG00000283189, ENSG00000283224, ENSG00000283234, ENSG00000283263, ENSG00000283321,
ENSG00000283352, ENSG00000283411, ENSG00000283515, ENSG00000283528, ENSG00000283533, ENSG00000283563, ENSG00000283619, ENSG00000283623, ENSG00000283627, ENTPD2, ENTPD3-AS1, ENTPD6, EOGT, EP300, EP400, EPAS1, EPB41, EPB41L2, EPB41L3, EPB41L4A, EPB41L4A-DT, EPB41L4B, EPB41L5, EPC1, EPC2,
EPCIP-AS1, EPGN, EPHA1, EPHA2, EPHB1, EPHB3, EPHB4, EPHB6, EPHX1, EPM2A-DT, EPN2, EPN3, EPO, EPOR, EPPIN, EPRS1, EPS8L1, ERAP1, ERBB2, ERBB3, ERBIN, ERC1, ERCC1, ERCC4, ERF,
ERFE, ERGIC1, ERGIC2, ERICH6, ERICH6-AS1, ERLIN2, ERMN, ERMP1, ESAM, ESAM-AS1, ESCO1, ESPL1, ESPN, ESR1, ESR2, ESRP1, ESRRB, ESS2, ESYT1, ESYT3, ETAA1, ETF1, ETFBKMT, ETFDH, ETFRF1,
ETHE1, ETNK1, ETS2, ETV1, ETV3, ETV5, ETV6, EVA1B, EVA1C, EVI2B, EVI5, EVL, EVPLL, EXD1, EXD3, EXO1, EXOC1, EXOC2, EXOC3, EXOC3L1, EXOC5, EXOC7, EXOG, EXOSC3, EXOSC4,
EXOSC7, EXTL2, EXTL3, EXTL3-AS1, EYA3, EZH1, EZH2, EZR, F11R, F12, F13A1, F2R, F3, F5, FA2H, FAABTP, FAAH2, FAAP100, FAAP20, FAAP24, FABP5P3, FADS1, FADS2, FADS3, FAF2,
FAM107B, FAM110A, FAM110C, FAM117B, FAM131A, FAM131B-AS2, FAM131C, FAM133B, FAM133GP, FAM13A, FAM149A, FAM149B1, FAM151B-DT, FAM156A, FAM157A, FAM162A, FAM167A, FAM167B, FAM168A, FAM169A, FAM171A1, FAM171A2, FAM177B, FAM186A, FAM193B,
FAM204A, FAM209A, FAM220A, FAM221A, FAM222A, FAM222A-AS1, FAM225A, FAM225B, FAM227B, FAM228B, FAM229B, FAM234B, FAM241B, FAM27C, FAM3C, FAM43A, FAM47E, FAM50B, FAM53B, FAM66B, FAM66C, FAM78A, FAM78B, FAM81A, FAM86B3P,
FAM86JP, FAM89A, FAM89B, FAM8A1, FAM9B, FAN1, FANCA, FANCD2, FANCI, FANK1, FAR1, FAR2-AS1, FAR2P2, FAR2P3, FARP1, FARS2, FASTK, FASTKD4, FAT1, FAT3, FAT4, FAXC, FBF1, FBLN2, FBLN7,
FBN1, FBN1-DT, FBN3, FBRS, FBXL13, FBXL18, FBXL19, FBXL19-AS1, FBXL2, FBXL20, FBXL5, FBXL7, FBXO11, FBXO15, FBXO16, FBXO17, FBXO2, FBXO22, FBXO24, FBXO30, FBXO31, FBXO34, FBXO34-AS1, FBXO38, FBXO4,
FBXO43, FBXO44, FBXO46, FBXO5, FBXO6, FBXO9, FBXW11, FBXW5, FBXW7, FCF1P4, FCGRT, FCHO1, FCHO2, FCHSD2, FCRL2, FCRL3-AS1, FCSK, FDXACB1, FEM1A, FER, FER1L4, FERMT2, FERRY3, FEZ2, FGD4,
FGD6, FGF1, FGF18, FGF19, FGF7, FGF8, FGF9, FGFBP2, FGFR1, FGFR2, FGFR3P6, FGFR4, FGFRL1, FGGY, FHAD1, FHDC1, FHIP1A, FHIP1A-DT, FHIP2A, FHL1, FHL1P1, FHL2, FHOD3, FIBCD1, FIBIN,
FIBP, FILIP1L, FIRRE, FITM2, FIZ1, FKBP10, FKBP11, FKBP1A, FKBP3, FKBP4, FKBP7, FKBP8, FKBP9, FKRP, FLAD1, FLG-AS1, FLI1, FLII, FLJ33534, FLJ46284, FLNA, FLNB, FLNC-AS1, FLOT1, FLOT2,
FLRT3, FLT3LG, FLVCR2, FMC1, FMN1, FMNL1, FMNL3, FMO4, FMO5, FMO6P, FNBP1, FNDC1, FNDC11, FNDC3A, FNDC3B, FNDC4, FNDC5, FNDC7, FNIP2, FNTB, FOCAD, FOCAD-AS1, FOS, FOSL2, FOXA1,
FOXA3, FOXB1, FOXB2, FOXC1, FOXE1, FOXJ3, FOXK1, FOXK2, FOXL1, FOXL2NB, FOXN2, FOXN3, FOXN3-AS1, FOXN4, FOXO1, FOXO3, FOXO4, FOXP1, FOXP4, FOXP4-AS1, FP325330.3, FPGS, FPGT, FPGT-TNNI3K, FRA10AC1,
FRG1CP, FRG1HP, FRMD3, FRMD4B, FRMD6, FRMD6-AS1, FRMPD4, FRRS1, FRS3, FRYL, FSCN1, FSD1L, FSIP1, FSIP2, FST, FSTL3, FTCD, FTCDNL1, FTH1, FTL, FTLP10, FTO, FTX, FUBP1, FUBP3,
FUCA1, FUCA2, FUNDC1, FUNDC2, FUT8, FXN, FXR1, FXR2, FXYD3, FXYD5, FXYD6, FXYD7, FYB1, FYN, FYTTD1, FZD1, FZD10, FZD10-AS1, FZD2, FZD4, FZD4-DT, FZD5, FZD6, FZD9, G2E3,
G3BP1, G6PD, GAB1, GABARAP, GABBR1, GABBR2, GABPB1, GABRE, GAD1, GADD45A, GADD45B, GADL1, GAK, GALE, GALK1, GALK2, GALNS, GALNT1, GALNT10, GALNT11, GALNT12, GALNT14, GALNT18, GALNT2, GALNT4,
GALNT9, GALT, GAN, GANAB, GAPDH, GAPDHP16, GAPDHP50, GAPVD1, GAREM1, GAREM2, GARNL3, GARRE1, GARS1, GAS1RR, GAS2L1, GAS7, GASK1B, GASK1B-AS1, GATA2, GATA3, GATA3-AS1, GATA6, GATA6-AS1, GATAD1, GATAD2A,
GATAD2B, GATB, GATC, GBA1, GBA1LP, GBA2, GBE1, GBP2, GBX2, GCAWKR, GCC2-AS1, GCDH, GCHFR, GCLC, GCLM, GCN1, GCNT1, GCNT2, GDF15, GDF5, GDF9, GDNF, GDPD1, GDPD2, GDPD5,
GDPGP1, GEM, GEMIN4, GEMIN8, GFAP, GFI1B, GFM1, GFM2, GFOD1, GFRA2, GFUS, GGA1, GGA2, GGA3, GGACT, GGCTP1, GGCX, GGPS1, GGT1, GGT6, GGT7, GH1, GHDC, GHR, GHRHR,
GHRLOS, GIGYF2, GIMAP1, GIMAP1-GIMAP5, GIMAP2, GIMAP7, GINM1, GINS4, GIPC1, GIPC2, GIT1, GJC3, GLB1, GLB1L, GLCCI1, GLCE, GLI1, GLI2, GLIPR1L1, GLIPR1L2, GLIS2-AS1, GLIS3, GLOD5, GLP2R, GLRA1,
GLRA2, GLRA3, GLRX, GLRX2, GLRX3, GLTP, GLUD1, GLUD1P2, GLUD1P3, GLUD2, GLYATL1-AS1, GMDS-DT, GMEB1, GMFB, GMIP, GMNC, GMPS, GMPSP1, GNA12, GNA13, GNA14, GNA14-AS1, GNA15-DT, GNAI1, GNAI2,
GNAI3, GNAL, GNAO1, GNAO1-DT, GNAS, GNAT1, GNB1, GNB1-DT, GNB1L, GNB4, GNB5, GNG12-AS1, GNG5, GNL3L, GNPTAB, GNRHR2, GNS, GOLGA1, GOLGA4-AS1, GOLGA6A, GOLIM4, GOLM2, GOLPH3, GOLT1A, GOLT1B,
GON4L, GON7, GORAB, GORAB-AS1, GORASP1, GORASP2, GOSR1, GOSR2, GOT2, GPAM, GPAT3, GPAT4, GPATCH8, GPBP1, GPBP1L1, GPC1, GPCPD1, GPER1, GPHN, GPKOW, GPLD1, GPM6A, GPN2, GPN3, GPNMB,
GPR107, GPR108, GPR146, GPR149, GPR156, GPR157, GPR158, GPR160, GPR162, GPR17, GPR35, GPR37, GPR37L1, GPR6, GPR63, GPR87, GPRC5A, GPRC5B, GPRC5C, GPRC5D-AS1, GPRIN1, GPS1, GPX1, GPX8, GRAMD1A,
GRAMD1B, GRAMD1C, GRAMD2B, GRAMD4, GRB10, GRB2, GRB7, GREB1L, GREB1L-DT, GRHL2, GRHL3, GRIA1, GRIA4, GRID1, GRIFIN, GRIK4, GRIN2A, GRIN2C, GRK2, GRK3, GRK3-AS1, GRK5, GRK6, GRM2, GRM7-AS3,
GRM8, GRN, GRPR, GRSF1, GRWD1, GSAP, GSDMB, GSDMC, GSDMD, GSDME, GSE1, GSK3B, GSK3B-DT, GSN, GSS, GSTA2, GSTA4, GSTK1, GSTM1, GSTM2, GSTM3, GSTO3P, GSTP1, GTF2A2, GTF2E1,
GTF2F2, GTF2H1, GTF2H2C, GTF2H3, GTF2H4, GTF2I, GTF2IP4, GTF2IRD1, GTF2IRD1P1, GTF2IRD2B, GTF3C3, GTPBP1, GTPBP3, GTPBP8, GTSE1, GTSE1-DT, GUK1, GULP1, GUSBP1, GUSBP11, GUSBP2, GUSBP5, GXYLT1, GYG1, GYS1

Factor: STAG2 (STAG2 cohesin complex component)
